# regulation of salicylic acid biosynthetic process

Organism: Arabidopsis thaliana
Source: Gene Ontology annotations
Aspect: biological process
Evidence codes: IBA biological aspect of ancestor; IEA electronic annotation; IEP expression pattern; IGI genetic interaction; IMP mutant phenotype

Any process that modulates the frequency, rate or extent of the chemical reactions and pathways resulting in the formation of salicylic acid.

Genes annotated directly (8):
- AT3G09830 (Protein kinase superfamily protein): acts upstream of or within, IMP PMID:27208222 | involved in, IEA
- AT5G03320 (Protein kinase superfamily protein): acts upstream of or within, IMP PMID:27208222 | involved in, IEA
- AT5G22070 (Core-2/I-branching beta-1,6-N-acetylglucosaminyltransferase family protein): acts upstream of or within, IMP PMID:32499801
- BIK1 (botrytis-induced kinase1): involved in, IEP PMID:29649442; IMP PMID:29649442
- CBP60G (Cam-binding protein 60-like G): acts upstream of or within, IGI with SARD1 PMID:20921422 | involved in, IMP PMID:21615571; IMP PMID:22466450; IBA
- GRI (Stigma-specific Stig1 family protein): acts upstream of or within, IMP PMID:19279211
- PAD4 (alpha/beta-Hydrolases superfamily protein): involved in, IMP PMID:9634589
- SARD1 (Calmodulin binding protein-like protein): acts upstream of or within, IGI with CBP60G PMID:20921422 | involved in, IMP PMID:21615571; IBA

Genes annotated directly: involved in, IBA (6):
AT2G18750, AT5G62570, AT2G24300, AT4G31000, AT5G57580, AT4G25800

Identifier: GO:0080142
Parent terms: is a regulation of biosynthetic process; is a regulation of salicylic acid metabolic process
Regulates: regulates salicylic acid biosynthetic process
